Organism: Homo sapiens
Source: DisGeNET, all sources
Class: Congenital Abnormality

Score below 0.1, mostly text-mined (6):
- L1CAM (L1 cell adhesion molecule)
- CSF2 (colony stimulating factor 2)
- LAMC2 (laminin subunit gamma 2)
- TP73 (tumor protein p73)
- ARHGAP24 (Rho GTPase activating protein 24)
- CRB2 (crumbs cell polarity complex component 2)

Disease: Congenital stenosis of aqueduct of Sylvius
UMLS: C0266476
